Relations of Homo sapiens AMD1 in curated interaction databases, through Pathway Commons

AMD1 interacts with ADCYAP1 (IntAct/BioGRID) [PMID 26186194, 28514442, 33961781]; ARID1A (IntAct/BioGRID) [PMID 34591612]; ARMC5 (BioGRID) [PMID 33961781]; ASTL (BioGRID) [PMID 26186194]; BEX5 (BioGRID) [PMID 33961781]; BMP15 (IntAct/BioGRID) [PMID 26186194, 28514442, 33961781]; BMP7 (IntAct/BioGRID) [PMID 26186194, 28514442]; BORCS8 (BioGRID) [PMID 33961781]; BRD3 (BioGRID) [PMID 30554943]; BRD4 (BioGRID) [PMID 30554943]; CATSPERZ (BioGRID) [PMID 33961781]; CCDC120 (IntAct/BioGRID) [PMID 28514442, 33961781]; CLEC11A (IntAct/BioGRID) [PMID 26186194, 28514442, 33961781]; CLEC16A (BioGRID) [PMID 36538041]; CSTF2T (BioGRID) [PMID 33961781]; DKKL1 (IntAct/BioGRID) [PMID 28514442, 33961781]; DNASE2B (IntAct/BioGRID) [PMID 26186194, 28514442]; DOK3 (IntAct/BioGRID) [PMID 26186194, 28514442, 33961781]; DPP8 (BioGRID) [PMID 33961781]; ELAVL1 (BioGRID) [PMID 19322201]; FARSB (BioGRID) [PMID 33961781]; FBXO4 (IntAct/BioGRID) [PMID 28514442, 33961781]; FECH (BioGRID) [PMID 33961781]; FGFR1OP2 (BioGRID) [PMID 33961781]; FTO (BioGRID) [PMID 33783988].
AMD1 interacts with GLTP (IntAct/BioGRID) [PMID 28514442, 33961781]; HDAC11 (IntAct/BioGRID) [PMID 28514442, 33961781]; HNRNPL (BioGRID) [PMID 28611215]; HSP90AB4P (BioGRID) [PMID 33961781]; HSPB1 (IntAct/BioGRID) [PMID 25277244]; KPTN (IntAct/BioGRID) [PMID 26186194, 28514442, 33961781]; MAX (BIND) [PMID 12808131]; MED28 (BioGRID) [PMID 33961781]; MED4 (IntAct/BioGRID) [PMID 25281560]; MFAP5 (BioGRID) [PMID 33961781]; MISP (IntAct/BioGRID) [PMID 28514442, 33961781]; MYC (BIND) [PMID 12808131]; MYZAP (BioGRID) [PMID 26186194, 28514442, 33961781]; NYX (BioGRID) [PMID 26186194]; PABPN1L (BioGRID) [PMID 33961781]; PLA2G2D (BioGRID) [PMID 33961781]; POLR2M (IntAct/BioGRID) [PMID 26186194, 28514442, 33961781]; POMC (IntAct/BioGRID) [PMID 28514442, 33961781]; POP4 (IntAct/BioGRID) [PMID 28514442, 33961781]; PRELP (IntAct/BioGRID) [PMID 26186194, 28514442, 33961781]; PTH2 (IntAct/BioGRID) [PMID 28514442, 33961781]; RPP25L (BioGRID) [PMID 33961781]; RTBDN (IntAct/BioGRID) [PMID 26186194, 28514442]; SHC1 (IntAct/BioGRID) [PMID 28514442, 33961781]; SHC4 (IntAct/BioGRID) [PMID 28514442, 33961781].
AMD1 interacts with SNX21 (IntAct/BioGRID) [PMID 28514442, 33961781]; SSX2 (IntAct/BioGRID) [PMID 28514442]; SSX2B (IntAct/BioGRID) [PMID 28514442]; TAF1 (BIND) [PMID 12808131]; TCF25 (IntAct/BioGRID) [PMID 28514442]; THAP4 (IntAct/BioGRID) [PMID 32296183]; TNFRSF1B (BioGRID) [PMID 33961781]; ZRANB1 (BioGRID) [PMID 35944360].